Organism: Drosophila melanogaster
Source: Alliance of Genome Resources curated wild-type expression

Genes expressed here (2):
- phtm (phantom): (wandering third instar larval stage, in situ reporter) PMID:16182527
- bab1 (bric a brac 1): (wandering third instar larval stage, in situ reporter) PMID:12324949

Structure: presumptive prothoracic structures from prothoracic leg disc
Region of the prothoracic leg disc that will develop into the prothoracic episternum, sternum, epimeron, the trichoid sensillum of cervical membrane of prothoracic leg, the ball of the proximal joint of prothoracic coxa.
Identifier: FBbt:00110726
Synonyms: Th1
Parent terms: is a anlage; part of prothoracic leg disc
